PD178970
Homo sapiens, Probes & Drugs

Targets (16):
- GABRA1 (gamma-aminobutyric acid type A receptor subunit alpha1): biochemical pActivity 5.48
- GABRA2 (gamma-aminobutyric acid type A receptor subunit alpha2): biochemical pActivity 5.48
- GABRA3 (gamma-aminobutyric acid type A receptor subunit alpha3): biochemical pActivity 5.48
- GABRA4 (gamma-aminobutyric acid type A receptor subunit alpha4): biochemical pActivity 5.48
- GABRA5 (gamma-aminobutyric acid type A receptor subunit alpha5): biochemical pActivity 5.48
- GABRA6 (gamma-aminobutyric acid type A receptor subunit alpha6): biochemical pActivity 5.48
- GABRB1 (gamma-aminobutyric acid type A receptor subunit beta1): biochemical pActivity 5.48
- GABRB2 (gamma-aminobutyric acid type A receptor subunit beta2): biochemical pActivity 5.48
- GABRB3 (gamma-aminobutyric acid type A receptor subunit beta3): biochemical pActivity 5.48
- GABRD (gamma-aminobutyric acid type A receptor subunit delta): biochemical pActivity 5.48
- GABRE (gamma-aminobutyric acid type A receptor subunit epsilon): biochemical pActivity 5.48
- GABRG1 (gamma-aminobutyric acid type A receptor subunit gamma1): biochemical pActivity 5.48
- GABRG2 (gamma-aminobutyric acid type A receptor subunit gamma2): biochemical pActivity 5.48
- GABRG3 (gamma-aminobutyric acid type A receptor subunit gamma3): biochemical pActivity 5.48
- GABRP (gamma-aminobutyric acid type A receptor subunit pi): biochemical pActivity 5.48
- GABRQ (gamma-aminobutyric acid type A receptor subunit theta): biochemical pActivity 5.48
